# DNA repair complex

Organism: Mus musculus
Source: Gene Ontology annotations
Aspect: cellular component
Evidence codes: IBA biological aspect of ancestor; IDA direct assay; IEA electronic annotation; IPI physical interaction; ISO sequence orthology

A protein complex involved in DNA repair processes including direct reversal, base excision repair, nucleotide excision repair, photoreactivation, bypass, double-strand break repair pathway, and mismatch repair pathway.

Genes annotated directly (10):
- Brca1 (breast cancer 1, early onset): part of, IBA; IEA; ISO
- Rnf168 (ring finger protein 168): part of, IDA PMID:24217620
- Msh5 (mutS homolog 5): part of, ISO
- Phf21a (PHD finger protein 21A): part of, ISO PMID:24190971
- Rcor1 (REST corepressor 1): part of, IEA; ISO PMID:24217620
- Atm (ataxia telangiectasia mutated): part of, IEA; ISO PMID:24217620
- Trp53bp1 (transformation related protein 53 binding protein 1): part of, IDA PMID:24217620
- Cyren (cell cycle regulator of NHEJ): is active in, IPI with Xrcc6, UniProtKB:P70388, Prkdc, Nhej1 PMID:30017584
- Fanci (Fanconi anemia, complementation group I): part of, IBA; IEA; ISO
- Kdm1a (lysine (K)-specific demethylase 1A): part of, IEA; ISO PMID:24217620

Genes annotated directly: part of, IEA; ISO (9):
Ascc2 Brca2 Firrm Msh4 Fignl1 Ascc1 Palb2 Ascc3 Fancd2

Further genes annotated to more specific terms (8):
Dclre1c, Lig4, Nhej1, Paxx, Prkdc, Xrcc4, Xrcc5, Xrcc6

Identifier: GO:1990391
Synonyms: DNA damage repair complex
Parent terms: is a catalytic complex
Child terms with annotated genes: nonhomologous end joining complex (8)
